# positive regulation of substrate adhesion-dependent cell spreading

Organism: Gallus gallus
Source: Gene Ontology annotations
Aspect: biological process
Evidence codes: IBA biological aspect of ancestor; IEA electronic annotation; IMP mutant phenotype

Any process that activates or increases the frequency, rate or extent of substrate adhesion-dependent cell spreading.

Genes annotated directly (2):
- SDC3 (syndecan 3): involved in, IMP (occurs in chondrocyte) PMID:14991716
- TRIOBP (TRIO and F-actin binding protein): involved in, IBA

Genes annotated directly: involved in, IEA (22):
- DOCK5 (dedicator of cytokinesis 5)
- RAC1 (ras-related C3 botulinum toxin substrate 1 (rho family, small GTP binding protein Rac1))
- APOA1 (apolipoprotein AI)
- CRKL (CRK like proto-oncogene, adaptor protein)
- ABL1 (ABL proto-oncogene 1, non-receptor tyrosine kinase)
- CRK (CRK proto-oncogene, adaptor protein)
- NRP1 (neuropilin 1)
- CASS4 (Cas scaffolding protein family member 4)
- CIB1 (calcium and integrin binding family member 1)
- CDC42 (cell division cycle 42)
- C1QBP (complement C1q binding protein)
- OLFM4 (olfactomedin 4)
- NEDD9 (neural precursor cell expressed, developmentally down-regulated 9)
- ILK (integrin linked kinase)
- RREB1 (ras responsive element binding protein 1)
- TESK1 (testis associated actin remodelling kinase 1)
- FERMT2 (fermitin family member 2)
- UNC13D (unc-13 homolog D)
- CARMIL1 (capping protein regulator and myosin 1 linker 1)
- MYOC (myocilin)
- CALR (calreticulin)
- P4HB (prolyl 4-hydroxylase subunit beta)

Identifier: GO:1900026
Synonyms: positive regulation of cell spreading during cell substrate adhesion; positive regulation of substrate adhesion dependent cell spreading; up regulation of cell spreading during cell substrate adhesion; up regulation of substrate adhesion dependent cell spreading
Parent terms: is a positive regulation of cell-substrate adhesion; is a regulation of substrate adhesion-dependent cell spreading
Regulates: positively regulates substrate adhesion-dependent cell spreading
